# PAX6 (paired box 6)

Organism: Homo sapiens
Source: ChEA3 tissue library, urinary
Content: genes co-expressed with the factor in samples of this tissue

Co-expressed genes (300):
ODAD2, MAP7D3, SLC35G1, DLX1, FOXG1, POU4F1, DIAPH3, DNMT1, POLA2, MTHFD1, TCOF1, SHOX2, CTPS1, RAD54L, POLR3A, POLE, DLX2, GOLGA8K, EME1, DCLRE1B, DTL, CHAF1A, EXO1, NUP188, KCNQ5,
NPPC, ERCC2, CDKN2A, PRDM13, BTN2A2, ZWINT, CDC45, MYBL2, YARS1, RFC5, NCAPD3, LINC02693, TRIM9, NEMP1, WNT10B, FAXC, SLC6A15, IGF2BP1, GOLGA8H, CDCA7, CAD, ESPL1, STIL, PAX3, GREB1L,
TICRR, CDC7, CCDC28A-AS1, BLM, PSMC3IP, XPO5, MCM10, SCML2, AARS2, SLC35F1, NKRF, KCNC1, NKX2-5, RHOQP1, CKAP2, PIP5K1A, GPR37, KPNB1, LHX2, RBL1, PPM1E, RAET1K, CDC25A, ELOVL2, MCM4,
DEPDC1, DDX12P, PRC1, PM20D2, SMC1A, LIN9, NEUROG2, C9orf40, EXOSC10, HROB, PNMA2, MDC1, FAF1, DHFR, NKX3-2, SCML1, SP9, ENAH, HSPA4L, SIMC1, FANCI, NVL, ENTREP3, IARS1, CDT1,
TARS2, MCM2, OTX1, DPYSL5, INCENP, LAYN, ZNF887P, TOPBP1, KCNB2, OTUB2, TARS1, FBXO5, RRM1, UHRF1, GOLGA8CP, PKN3, NCAPG, FANCA, BBC3, BORA, TLL2, INTS7, RP11-564D11.3, TRIP13, SMOC1,
CEP85, CLTCL1, PARP1, EN2, NUP62CL, SLAIN1, POLA1, MCM6, PCGF6, RP3-403A15.5, NCAPD2, SASS6, RAC3, ZFHX4, CLSPN, PITX2, RCC1, WRAP73, NCR3LG1, WDR76, NUP205, FIGNL1, XPO6, KRTAP5-1, GNL2,
NEIL3, CDK16, BCOR, FOXRED2, VGLL2, EFTUD2, SPRTN, TIMELESS, ORC1, MCM5, E2F7, TOP3A, WDR62, TIPIN, KIFBP, MYBL1, DPF1, PFAS, GINS3, RUVBL2, NUP153, BRIP1, ACLY, ASIC1, DLX4,
MCIDAS, CSPG5, NCAPH, ZFP64, SYCP2L, RNF40, NOP2, CCNE2, GOLGA8T, MTCL3, MARS1, AHRR, RBBP7, MYBBP1A, KIF14, AUNIP, HOXD13, SETD1A, GATA4, TTLL4, TTL, TXLNG, PUSL1, RPA2, FOXM1,
TAF4B, BUB3, TTK, KHSRP, CENPI, UBE2O, HBS1L, POLH, TSR1, RFC2, SUPT16H, FSD1, SATB2, KMT5A, ISL2, SSRP1, CDC27, CDC6, AC004381.6, ADAM11, UCK2, TRAIP, PPP5C, NCAPG2, CKAP5,
KIF18A, PAICS, DCAF4, FEN1, FANCD2, HAUS6, CCT3, RP11-22B23.1, KIF24, OCRL, GAREM2, KIF11, KATNB1, MRPL37, ZNF473, USP1, KLHL17, SMC4, GTSE1, LBX1, MAP6D1, LHX8, ELOVL4, EPHA6, POPDC1,
RANGAP1, GBX1, DARS2, CENPE, NUP133, TROAP, POLE3, AEN, HSF2, CENPO, YY2, DDX21, NUP62, THOP1, NPAS1, POLD1, SLC10A4, CEP72, MCM3, POLR1B, ZNF215, OR12D1, GEMIN4, MCM8, ADAMTS3,
PRR11, NUP155, ATAD3A, TRAF3, ENTR1, TAF5, WDR3, PA2G4, IPO4, MAPK12, NPTX1, SIGMAR1, PRPS1, MCMBP, HOMER2, ZKSCAN8P1, TUBG1, WDHD1, SESN2, FOXD4L1, CDHR1, DHX30, DEAF1, DROSHA, ASF1B
